Organism: Homo sapiens
Source: ChEA3 tissue library, pancreas
Content: genes co-expressed with the factor in samples of this tissue

Co-expressed genes (300):
MAGEA1, GAGE12F, GAGE12G, MAGEA3, AQP3, CYCSP6, CSAG2, PAX7, SPANXC, RP11-568A7.1, OR5B21, MAGEA6, PGLYRP3, RP11-680G24.1, S100A2, PTPRQ, EN1, IGKV1OR-3, RP11-799D4.1, NECTIN1, RP11-259P6.3, SACK1C, LPXN, OTOP3, CAPNS2,
HCAR2, MAGEA2, PIWIL1, AC114812.5, KRT5, FST, SOX7, SERPINB13, ADAMTS20, AC087762.1, CNOT6LP1, CLDN17, HAS3, HBEGF, CLCA4, ATP5F1AP1, KLK13, MAGEC1, FXYD3, FOSB, SPRR1A, MAPK6P4, GBP6, RP11-157E21.2, PADI3,
ARB2BP, AC006026.12, DYNLL1P6, NKX1-2, BMS1P13, MROH2A, RP11-284H12.1, FBXW10B, ULBP2, GARIN5A, SOX15, LPCAT3, ATP5MC1P6, KRT127P, SMC1B, RP11-176H8.3, HCAR3, KRT90P, RAET1G, MAGEC2, CEACAMP1, CTD-2228K2.1, RAET1E, DEFB126, RP11-179D22.1,
KRT31, ESRRAP1, ST6GALNAC2, GJB5, SCDP1, AADACP1, CLDN8, SLC1A3, SPANXB1, IL33R, ACSL3, PCSK9, TINAGL1, CEACAM6, PORCN, OR7E4P, KRT17P3, IMPDH1P4, RP11-493E3.2, RP11-196D18.2, KRT76, TP63, STRIP2, MTND4P6, LLPHP1,
GABRA3, LAPTM5, RPS20P25, KBTBD13, CAV1, MTND5P13, NIPAL4, NLRP3P1, MTND4P22, AQP7P2, AC113404.1, ERAP2, TLR4, BLCAP, DUSP10, UGT1A2P, H2BP2, RP11-666O2.4, FHOD3, KLK9, IL1B, CERS3, C9, MTATP6P25, GJB4,
RP11-64D22.5, ACSM4, CSTA, PKMP2, AC002486.2, CKMT1B, DCAF13P1, HOXA10, FGFBP1, SPATA19, UGT1A10, CKMT1A, NHLH2, PODXL, CEACAMP5, WNT7A, USP12PY, MICALL1, THBD, RP11-40G16.1, SLC2A9, SLC37A2, SLC44A5, LINC00431, KRT77,
CLCA2, CTC-518B2.8, RP11-244K5.6, OR6C64P, ZNF750, CEACAMP4, AACSP1, KRT19P3, ERVMER34-1, UGT1A6, G6PD, TBC1D2, AKR1B1P2, RP11-547M24.1, ACTG1P20, KRT4, RP11-702F3.2, GJB2, RP11-456N14.6, FERMT1, CFL1P4, TPT1P7, SSX2B, CPXCR1, AJUBA,
ALDH3A1, ANO1, CYCSP33, TUBB8P6, SLX1B, ABCD1P4, DHCR24, OR5P2, YBX1P2, NBPF17P, GPR87, HNRNPA1P33, AC005077.7, AMTN, SETP1, MPZL2, OR4A13P, FZD6, RP11-385D13.1, PKMP5, RPE65, CSAG1, HMGN2P41, GOLGA6L1, PTGER4,
RP11-344L21.1, RP5-854E16.2, OR4C6, UNC93B6, HNRNPCL2, PKMP4, LYPD3, GKN3P, RPL12P23, ADRB2, COX6B1P2, ELF4, RP11-989E6.13, PTHLH, P2RY2, MTCO3P38, DUSP7, RP11-281P11.1, TRIM16L, ASS1P4, EBF3, HDGFP1, DAZL, USP31, ABCA12,
SEPTIN7P4, RP11-730G20.2, RPTN, MFN2, RP11-253M7.3, ALDOAP1, KRT7, ALDOAP2, YBX1P10, CH507-42P11.8, EYA2, RP6-186E3.1, RP11-342M1.6, CST2, ACTN4P1, RPL37P23, IL37, AC092570.4, ANXA8, TTF2, ALG1L1P, AC006070.12, KCNJ1, PEDS1-UBE2V1, CSAG3,
SREBF1, OR7E91P, PGLYRP4, CELSR2, RP11-438L7.3, PTPN1, RP1L1, PAK6, SLCO1B1, RP3-510O8.3, RP1-6P5.2, CSAG4, RPS6P12, RP11-317N8.4, GJB3, DIDO1, RP11-385N17.3, RP11-434I12.5, AFG3L2P1, FRRS1, SERPINB5, DSC3, PPL, RLBP1, TPT1P2,
PKP1, FAM86B3P, RP11-1259L22.2, CTD-2613O8.1, FAT2, TMIE, HNRNPA1P65, EFNB1, RPL17P12, RP3-431C21.1, LY6D, PTAFR, BIRC8, CYP2A13, MTCO1P24, RAB9BP1, LHX5, RPS10P20, RP5-892F13.2, USH1G, RP11-9L18.2, ACACA, RP11-388B24.4, XPO6P1, BCAR3

Transcription factor: DMRTA2 (DMRT like family A2)
